Organism: Homo sapiens
Source: CellMarker 2.0
Tissue: Brain
Condition: normal

Marker genes (2):
- CRYM (crystallin mu): experiment (PMID 34390642)
- NR4A2 (nuclear receptor subfamily 4 group A member 2): experiment (PMID 34390642)

Cell type: Subplate cell, Brain
Papers: Chromatin and gene-regulatory dynamics of the developing human cerebral cortex at single-cell resolution. Cell 2021 (PMID 34390642)
